Chondrosarcoma
Homo sapiens, Enrichr library Rare Diseases AutoRIF Gene Lists

Set type: genes associated with a disease
Resource: https://amp.pharm.mssm.edu/geneshot/

Genes (113):
ARC, ADAMTS5, FLI1, STAT3, COL2A1, GLI2, CNMD, KIT, TCF12, AFM, MATN1, PTGS2, FGFR3, PI3, SMARCB1, SOX10, MKI67, STAT1, PDGFRB, STS, MDM2, GFAP, RET, CHM, MMP1,
IDH2, IHH, C5, POR, BAX, MAL, CD34, FAS, NSF, GAL, CXCL12, GAN, FGF2, EXT2, FGFR1, CD68, MMP13, MYOD1, IDH1, RUNX2, BAD, PCNA, SS18, HP, PTEN,
CD44, SRI, PTHLH, ADAMTS4, GLI1, NCOA2, KY, RHO, PTK2, PTH, HIF1A, NODAL, FGF1, CCN2, MMP2, REN, CDKN1A, ERBB2, CCS, C3, MSC, CD99, CCL5, FOS, TAF15,
TGFB1, TP53, CEACAM5, MMP3, VEGFA, EGFR, SPARC, TFG, NR4A3, FUS, MYC, MARS1, BMP7, COIL, C2, TEC, SRC, CDKN2A, AGA, BCL2, EGF, PDGFRA, MMP9, TNF, MAK,
SOX9, SP1, EXT1, CXCR4, DDIT3, VEGFC, EWSR1, MIA, CDK4, CASP3, HEY1, TTPA, MTOR
